Organism: Danio rerio
Source: Alliance of Genome Resources curated wild-type expression
Aspect: zebrafish anatomy

Genes expressed here (6):
- dcn (decorin): (Larval:Day 5, RNA in situ) PMID:37024546
- dpt (dermatopontin): (Adult, RNA in situ) PMID:23266816
- lum (lumican): (Adult, RNA in situ) PMID:20551313; (Adult, immunohistochemistry) PMID:20551313; 1 more
- pitx2 (paired-like homeodomain 2): (Adult, RNA in situ) PMID:25692557
- foxc1a (forkhead box C1a): (Adult, RNA in situ) PMID:25692557
- ctps1a (CTP synthase 1a): (Adult, immunohistochemistry) PMID:34129847

Structure: corneal stroma
Portion of tissue that is located basal to Bowman's layer and distal to Descemet's membrane and is comprised largely of connective tissue.
Identifier: ZFA:0001685
Parent terms: is a anatomical entity; is a portion of tissue; part of cornea
